regulation of gene expression
Saccharomyces cerevisiae S288C, Gene Ontology annotations

Any process that modulates the frequency, rate or extent of gene expression. Gene expression is the process in which a gene's coding sequence is converted into a mature gene product (protein or RNA).

Identifier: GO:0010468
Parent terms: is a regulation of macromolecule biosynthetic process
Regulates: regulates gene expression
Child terms with annotated genes: regulation of DNA-templated transcription (622); post-transcriptional regulation of gene expression (250); positive regulation of gene expression (103); negative regulation of gene expression (349); regulation of heterochromatin formation (17); circadian regulation of gene expression (1); epigenetic regulation of gene expression (143); regulation of RNA splicing (9); regulation of mRNA catabolic process (76); regulation of mitochondrial gene expression (22); regulation of protein maturation (3); regulation of rRNA processing (8); regulation of tRNA processing (2)
Aspect: biological process
Further genes annotated only to more specific terms: 983
Evidence codes: IBA biological aspect of ancestor; IEA electronic annotation; IMP mutant phenotype

Genes annotated directly (4):
- ASF1 (nucleosome assembly factor ASF1): involved in, IMP (happens during S phase) PMID:26941319
- SCC2 (cohesin-loading factor complex subunit SCC2): involved in, IMP PMID:25173104; IEA
- TOS4 (Tos4p): involved in, IMP (happens during S phase) PMID:26941319
- RTT109 (H3 histone acetyltransferase RTT109): involved in, IMP (happens during S phase) PMID:26941319

Genes annotated directly: involved in, IEA (17):
- YTA7 (chromatin segregase YTA7)
- RIM4 (Rim4p)
- FUN19 (Fun19p)
- PUB1 (Pub1p)
- TAF14 (TATA-binding protein-associated factor TAF14)
- SAS5 (Sas5p)
- YOR338W (uncharacterized protein)
- PML1 (Pml1p)
- GCN5 (histone acetyltransferase GCN5)
- NAB6 (Nab6p)
- STH1 (RSC chromatin remodeling complex ATPase subunit STH1)
- MRN1 (Mrn1p)
- ARP4 (Arp4p)
- SAS2 (histone acetyltransferase)
- CHD1 (chromatin-remodeling ATPase CHD1)
- TAF6 (TATA-binding protein-associated factor TAF6)
- PAB1 (polyadenylate-binding protein)

Genes annotated directly: involved in, IBA (4):
- LRP1 (Lrp1p)
- RPH1 (Rph1p)
- GIS1 (histone demethylase GIS1)
- ECM5 (Ecm5p)

Complexes and other annotated entities (1):
- Nuclear mitotic cohesin complex: involved in, IMP PMID:39048795
